Organism: Homo sapiens
Source: TISSUES (Jensen lab), knowledge channel; confidence from 1 to 5
Aspect: BrendaTissueOBO

Genes annotated directly (3):
- CCDC80 (coiled-coil domain containing 80): confidence 4, UniProtKB-RC
- ABCG2 (ATP binding cassette subfamily G member 2 (JR blood group)): confidence 4, UniProtKB-RC
- TMEM200A (transmembrane protein 200A): confidence 4, UniProtKB-RC

Term: brain endothelium
Identifier: BTO:0003248
Parent terms: part of brain
